Gene set: adora2a
Species: Homo sapiens
Database: Harmonizome dataset GeneRIF Biological Term Annotations
Description: adenosine A2a receptor. This gene encodes a member of the guanine nucleotide-binding protein (G protein)-coupled receptor (GPCR) superfamily, which is subdivided into classes and subtypes. The receptors are seven-pass transmembrane proteins that respond to extracellular cues and activate intracellular signal transduction pathways. This protein, an adenosine receptor of A2A subtype, uses adenosine as the preferred endogenous agonist and preferentially interacts with the G(s) and G(olf) family of G proteins to increase intracellular cAMP levels. It plays an important role in many biological functions, such as cardiac rhythm and circulation, cerebral and renal blood flow, immune function, pain regulation, and sleep. It has been implicated in pathophysiological conditions such as inflammatory diseases and neurodegenerative disorders. Alternative splicing results in multiple transcript variants. A read-through transcript composed of the upstream SPECC1L (sperm antigen with calponin homology and coiled-coil domains 1-like) and ADORA2A (adenosine A2a receptor) gene sequence has been identified, but it is thought to be non-coding. [provided by RefSeq, Jun 2013] (NCBI Entrez Gene Database, 135)
Set type: biological term
Association: gene-biological term associations from literature-supported statements describing functions of genes
Measurement: association by literature curation

Genes (9):
OGG1, ENTPD1, DRD5, NT5E, ADORA2A, DRD2, CYP1A2, ADORA1, HAP1
